# GOBP_RRNA_2_O_METHYLATION

Organism: Homo sapiens
Source: MSigDB 2026.2.Hs, GO biological process

rRNA 2'-O-methylation

Members (8):
FBLL1 SNU13 NOP56 MRM2 MRM3 MRM1 FBL NOP58

Exact source: GO:0000451
